PCI-34051
Homo sapiens, Probes & Drugs

Targets (12):
- HDAC4 (histone deacetylase 4): biochemical pActivity 5.0
- HDAC2 (histone deacetylase 2): biochemical pActivity 5.76; cellular pActivity 4.51
- HDAC7 (histone deacetylase 7): biochemical pActivity 8.0
- HDAC9 (histone deacetylase 9): cellular pActivity 4.16
- HDAC3 (histone deacetylase 3): cellular pActivity 4.16
- HDAC11 (histone deacetylase 11): biochemical pActivity 6.32
- HDAC10 (histone deacetylase 10): biochemical pActivity 4.89
- HDAC1 (histone deacetylase 1): biochemical pActivity 5.4; cellular pActivity 4.55
- NCOR2 (nuclear receptor corepressor 2): cellular pActivity 4.68
- HDAC8 (histone deacetylase 8): biochemical pActivity 7.96; cellular pActivity 7.12
- HDAC6 (histone deacetylase 6): biochemical pActivity 5.51; cellular pActivity 4.32
- HDAC5 (histone deacetylase 5): cellular pActivity 4.16
